Organism: Homo sapiens
Source: Enrichr library GO Molecular Function 2026
Set type: genes annotated to a Gene Ontology molecular function
Resource: http://www.geneontology.org/

Genes (18):
- PGA4 (pepsinogen A4)
- PGA5 (pepsinogen A5)
- REN (renin)
- PGA3 (pepsinogen A3)
- NRIP2 (nuclear receptor interacting protein 2)
- CTSE (cathepsin E)
- NRIP3 (nuclear receptor interacting protein 3)
- BACE2 (beta-secretase 2)
- DDI2 (DDI proteasomal shuttling factor 2)
- PGC (progastricsin)
- DDI1 (DDI proteasomal shuttling factor 1)
- PIP (prolactin induced protein)
- ASTL (astacin like metalloendopeptidase)
- PSEN1 (presenilin 1)
- NAPSA (napsin A aspartic peptidase)
- CTSD (cathepsin D)
- ASPRV1 (aspartic peptidase retroviral like 1)
- BACE1 (beta-secretase 1)

Gene list: Aspartic-type Peptidase Activity (GO:0070001)
